PALIFERMIN
Homo sapiens, Harmonizome dataset DGIdb Drug Targets 2026

Link: https://dgidb.org/results?searchType=drug&searchTerms=PALIFERMIN
Set type: drug
Association: protein-drug associations by data aggregation and curation
Measurement: association by data aggregation

Genes (7):
- HSPG2 (heparan sulfate proteoglycan 2)
- NRP1 (neuropilin 1)
- SFTPA1 (surfactant protein A1)
- FGFR2 (fibroblast growth factor receptor 2)
- FGFR4 (fibroblast growth factor receptor 4)
- FGFR3 (fibroblast growth factor receptor 3)
- FGFR1 (fibroblast growth factor receptor 1)
